Organism: Homo sapiens
Source: miEAA, miRPathDB GO Biological process mature

microRNAs (13):
- hsa-let-7b-5p
- hsa-miR-125a-5p
- hsa-miR-125b-5p
- hsa-miR-16-5p
- hsa-miR-18a-3p
- hsa-miR-199a-3p
- hsa-miR-27a-3p
- hsa-miR-3177-3p
- hsa-miR-324-5p
- hsa-miR-34a-3p
- hsa-miR-34a-5p
- hsa-miR-5681b
- hsa-miR-615-3p

microRNA set: nucleotide metabolic process
